# transmembrane receptor protein serine/threonine kinase signaling pathway (GO:0007178)

Organism: Danio rerio
Source: FishEnrichr library GO Biological Process 2018
Set type: genes annotated to a Gene Ontology biological process

Genes (51):
acvr1l, acvr2aa, acvr2ab, acvr2ba, araf, bmp10, bmp15, bmp16, bmp2a, bmp2b, bmp4, bmp5, bmp6, bmp8a, bmpr1aa, bmpr1ab, bmpr1ba, bmpr1bb, bmpr2a, bmpr2b, ccn6, dusp22a, dusp22b, dynlrb1, fcho1,
gdf6a, gdf6b, hjv, inppl1a, lef1, LOC101885590, mstnb, ndr1, ndr2, rgma, rgmb, rgmd, scube1, si:dkey-101k6, smurf1, smurf2, spaw, stub1, tgfb1a, tgfb1b, tgfb2, tgfb3, tgfb5, tgfbr2b, tob1a,
tob1b
